Organism: Homo sapiens
Source: Enrichr library lncHUB lncRNA Co-Expression
Set type: genes whose expression correlates most with the named gene across public RNA-seq samples
Resource: https://amp.pharm.mssm.edu/lnchub/

Genes (100):
- AGBL5 (AGBL carboxypeptidase 5)
- ALG1L2 (ALG1 chitobiosyldiphosphodolichol beta-mannosyltransferase like 2)
- ANKRD13C-DT (ANKRD13C divergent transcript)
- ARL2 (ARF like GTPase 2)
- BANF1 (barrier to autointegration nuclear assembly factor 1)
- BBLN (bublin coiled coil protein)
- C19orf53 (chromosome 19 open reading frame 53)
- C6orf52 (chromosome 6 open reading frame 52)
- CATSPERH (catsper channel auxiliary subunit eta)
- CCDC124 (coiled-coil domain containing 124)
- CCDC142 (coiled-coil domain containing 142)
- CCDC51 (coiled-coil domain containing 51)
- CCDC71 (coiled-coil domain containing 71)
- CMTM7 (CKLF like MARVEL transmembrane domain containing 7)
- COX5B (cytochrome c oxidase subunit 5B)
- COX8A (cytochrome c oxidase subunit 8A)
- CSNK2B (casein kinase 2 beta)
- CTU1 (cytosolic thiouridylase subunit 1)
- CTXN1 (cortexin 1)
- CUTA (cutA divalent cation tolerance homolog)
- DIPK1B (divergent protein kinase domain 1B)
- DMAC1 (distal membrane arm assembly component 1)
- DNAJC30 (DnaJ heat shock protein family (Hsp40) member C30)
- DNAJC4 (DnaJ heat shock protein family (Hsp40) member C4)
- DPM3 (dolichyl-phosphate mannosyltransferase subunit 3, regulatory)
- EMC6 (ER membrane protein complex subunit 6)
- EMX2 (empty spiracles homeobox 2)
- EXOSC4 (exosome component 4)
- F8A2 (coagulation factor VIII associated 2)
- FIBP (FGF1 intracellular binding protein)
- FNDC10 (fibronectin type III domain containing 10)
- GARIN5A (golgi associated RAB2 interactor 5A)
- H2AC25 (H2A clustered histone 25)
- HIGD2A (HIG1 hypoxia inducible domain family member 2A)
- HIKESHI (heat shock protein nuclear import factor hikeshi)
- INO80B (INO80 complex subunit B)
- KCNK15 (potassium two pore domain channel subfamily K member 15)
- LIPT2 (lipoyl(octanoyl) transferase 2)
- LRMDA (leucine rich melanocyte differentiation associated)
- MECR (mitochondrial trans-2-enoyl-CoA reductase)
- MOSPD3 (motile sperm domain containing 3)
- MRPL4 (mitochondrial ribosomal protein L4)
- MRPL53 (mitochondrial ribosomal protein L53)
- MVB12A (multivesicular body subunit 12A)
- NAA38 (N-alpha-acetyltransferase 38, NatC auxiliary subunit)
- NDUFA7 (NADH:ubiquinone oxidoreductase subunit A7)
- NDUFB7 (NADH:ubiquinone oxidoreductase subunit B7)
- NDUFS8 (NADH:ubiquinone oxidoreductase core subunit S8)
- NOP16 (NOP16 nucleolar protein)
- NR2F6 (nuclear receptor subfamily 2 group F member 6)
- OST4 (oligosaccharyltransferase complex subunit 4, non-catalytic)
- OTUB1 (OTU deubiquitinase, ubiquitin aldehyde binding 1)
- PARS2 (prolyl-tRNA synthetase 2, mitochondrial)
- PEX39 (peroxisomal biogenesis factor 39)
- PGLS (6-phosphogluconolactonase)
- POLR2I (RNA polymerase II subunit I)
- POLR2J (RNA polymerase II subunit J)
- POU2AF2 (POU class 2 homeobox associating factor 2)
- PRR7 (proline rich 7, synaptic)
- PTRHD1 (peptidyl-tRNA hydrolase domain containing 1)
- RBM38 (RNA binding motif protein 38)
- RFXANK (regulatory factor X associated ankyrin containing protein)
- RNF5 (ring finger protein 5)
- RPL18A (ribosomal protein L18a)
- RPS10 (ribosomal protein S10)
- RPS10-NUDT3 (RPS10-NUDT3 readthrough)
- RPUSD1 (RNA pseudouridine synthase domain containing 1)
- SAMD10 (sterile alpha motif domain containing 10)
- SOX12 (SRY-box transcription factor 12)
- SOX17 (SRY-box transcription factor 17)
- SSU72 (SSU72 homolog, RNA polymerase II CTD phosphatase)
- SWSAP1 (SWIM-type zinc finger 7 associated protein 1)
- TAF6L (TATA-box binding protein associated factor 6 like)
- TARBP2 (TARBP2 subunit of RISC loading complex)
- THAP8 (THAP domain containing 8)
- TMEM160 (transmembrane protein 160)
- TMEM179B (transmembrane protein 179B)
- TMEM223 (transmembrane protein 223)
- TMEM258 (transmembrane protein 258)
- TRIR (telomerase RNA component interacting RNase)
- UBA52 (ubiquitin A-52 residue ribosomal protein fusion product 1)
- UBALD1 (UBA like domain containing 1)
- UBL7 (ubiquitin like 7)
- UFSP1 (UFM1 specific peptidase 1)
- USE1 (unconventional SNARE in the ER 1)
- UXT (ubiquitously expressed prefoldin like chaperone)
- VPS37D (VPS37D subunit of ESCRT-I)
- WDR83OS (WD repeat domain 83 opposite strand)
- WT1 (WT1 transcription factor)
- ZBTB45 (zinc finger and BTB domain containing 45)
- ZFPL1 (zinc finger protein like 1)
- ZNF414 (zinc finger protein 414)
- ZNF503 (zinc finger protein 503)
- ZNF579 (zinc finger protein 579)
- ZNF581 (zinc finger protein 581)
- ZNF628 (zinc finger protein 628)
- ZNF771 (zinc finger protein 771)
- ZNF777 (zinc finger protein 777)
- ZNF837 (zinc finger protein 837)
- ZNHIT2 (zinc finger HIT-type containing 2)

Gene list: LINC02419
